# IRF3

Organism: Homo sapiens
Source: miEAA, TransmiR Transcription factors precursor

microRNAs (29):
- hsa-mir-148b
- hsa-mir-155
- hsa-mir-301a
- hsa-mir-3143
- hsa-mir-3162
- hsa-mir-3198-2
- hsa-mir-3909
- hsa-mir-3940
- hsa-mir-4258
- hsa-mir-4479
- hsa-mir-4485
- hsa-mir-4517
- hsa-mir-454
- hsa-mir-4666a
- hsa-mir-4690
- hsa-mir-4748
- hsa-mir-5088
- hsa-mir-5187
- hsa-mir-576
- hsa-mir-638
- hsa-mir-658
- hsa-mir-6721
- hsa-mir-6785
- hsa-mir-6791
- hsa-mir-6793
- hsa-mir-6833
- hsa-mir-6878
- hsa-mir-6884
- hsa-mir-769
